spermatogenic failure 91
Rattus norvegicus, Alliance of Genome Resources disease annotations

A spermatogenic failure characterized by teratozoospermia, consisting of a misshapen rounded sperm head and detachment of the acrosome, and sperm that fail to attach to the zona pellucida that has material basis in homozygous or compound heterozygous mutation in the CCIN gene on chromosome 9p13.3.

Identifier: DOID:0070590
Synonyms: SPGF91
Parent terms: is a autosomal recessive disease; is a spermatogenic failure
Evidence codes: IEA electronic annotation

Associated genes (1):
- Ccin (calicin): implicated via orthology, IEA based on CCIN (Hsa)
